GO term: imidazoleglycerol-phosphate dehydratase activity
Species: Candidozyma auris
Database: Gene Ontology annotations
Description: Catalysis of the reaction: D-erythro-1-(imidazol-4-yl)glycerol 3-phosphate = 3-(imidazol-4-yl)-2-oxopropyl phosphate + H2O.
Identifier: GO:0004424
Synonyms: imidazoleglycerol phosphate dehydratase activity
Parent terms: is a hydro-lyase activity
Aspect: molecular function
Evidence codes: IEA electronic annotation

Genes annotated directly (1):
- CJI97_003017: enables, IEA
